GO term: ligand-gated monoatomic cation channel activity
Species: Bos taurus
Database: Gene Ontology annotations
Description: Enables the transmembrane transfer of an inorganic cation by a channel that opens when a specific ligand has been bound by the channel complex or one of its constituent parts.
Identifier: GO:0099094
Parent terms: is a monoatomic cation channel activity; is a ligand-gated monoatomic ion channel activity
Child terms with annotated genes: extracellularly ATP-gated monoatomic cation channel activity (7); intracellularly cyclic nucleotide-activated monoatomic cation channel activity (11); calcium-activated cation channel activity (22); intracellular sodium-activated potassium channel activity (2); inward rectifier potassium channel activity (19); ligand-gated sodium channel activity (15); acetylcholine-gated monoatomic cation-selective channel activity (17); serotonin-gated monoatomic cation channel activity (4); mitochondrial ATP-gated potassium channel activity (1); intracellularly phosphatidylinositol-3,5-bisphosphate-gated monatomic cation channel activity (3); ligand-gated calcium channel activity (19)
Aspect: molecular function
Evidence codes: IEA electronic annotation

Genes annotated directly: enables, IEA (4):
BEST2, CNGB1, CNGB3, ZACN

Further genes annotated to more specific terms (109):
- KCNH7 (potassium voltage-gated channel subfamily H member 7)
- HTR3C (5-hydroxytryptamine (serotonin) receptor 3C, ionotropic)
- KCNJ16 (potassium inwardly rectifying channel subfamily J member 16)
- RYR3 (ryanodine receptor 3)
- TRPM5 (transient receptor potential cation channel subfamily M member 5)
- P2RX2 (purinergic receptor P2X 2)
- ITPR2 (inositol 1,4,5-trisphosphate receptor type 2)
- TRPA1 (transient receptor potential cation channel subfamily A member 1)
- LOC112441549 (neuronal acetylcholine receptor subunit alpha-10)
- AQP1 (aquaporin 1)
- HCN1 (hyperpolarization activated cyclic nucleotide gated potassium channel 1)
- KCNT1 (potassium sodium-activated channel subfamily T member 1)
- GRIK3 (glutamate ionotropic receptor kainate type subunit 3)
- KCNJ5 (potassium inwardly rectifying channel subfamily J member 5)
- TRPM4 (transient receptor potential cation channel subfamily M member 4)
- KCNN4 (potassium calcium-activated channel subfamily N member 4)
- KCNJ6 (potassium inwardly rectifying channel subfamily J member 6)
- TRPM8 (transient receptor potential cation channel subfamily M member 8)
- CHRNE (cholinergic receptor nicotinic epsilon subunit)
- KCNJ2 (potassium inwardly rectifying channel subfamily J member 2)
- KCNMA1 (potassium calcium-activated channel subfamily M alpha 1)
- KCNMB4 (potassium calcium-activated channel subfamily M regulatory beta subunit 4)
- GRIK5 (glutamate ionotropic receptor kainate type subunit 5)
- ASIC5 (acid sensing ion channel subunit family member 5)
- KCNJ14 (potassium inwardly rectifying channel subfamily J member 14)
- P2RX4 (purinergic receptor P2X 4)
- CALHM1 (calcium homeostasis modulator 1)
- KCNJ3 (potassium inwardly rectifying channel subfamily J member 3)
- HTR3B (5-hydroxytryptamine receptor 3B)
- KCNJ12 (potassium inwardly rectifying channel subfamily J member 12)
- RYR2 (ryanodine receptor 2)
- ANO1 (anoctamin 1)
- P2RX6 (purinergic receptor P2X 6)
- TPCN2 (two pore segment channel 2)
- CATSPER4 (cation channel sperm associated 4)
- SCNN1A (sodium channel epithelial 1 subunit alpha)
- HCN4 (hyperpolarization activated cyclic nucleotide gated potassium channel 4)
- P2RX3 (purinergic receptor P2X 3)
- TMEM63C (transmembrane protein 63C)
- CNGA1 (cyclic nucleotide gated channel subunit alpha 1)
- SCNN1D (sodium channel epithelial 1 subunit delta)
- KCNJ1 (potassium inwardly rectifying channel subfamily J member 1)
- CNGA2 (cyclic nucleotide gated channel subunit alpha 2)
- TPCN1 (two pore segment channel 1)
- CHRNA7 (cholinergic receptor, nicotinic, alpha 7)
- CHRNA3 (cholinergic receptor nicotinic alpha 3 subunit)
- SCNN1G (sodium channel epithelial 1 subunit gamma)
- ASIC1 (acid sensing ion channel subunit 1)
- TMEM63B (transmembrane protein 63B)
- SCNN1B (sodium channel epithelial 1 subunit beta)
- GRIK4 (glutamate ionotropic receptor kainate type subunit 4)
- CATSPER2 (cation channel sperm associated 2)
- ASIC2 (acid sensing ion channel subunit 2)
- KCNMB1 (potassium calcium-activated channel subfamily M regulatory beta subunit 1)
- GRIN1 (glutamate ionotropic receptor NMDA type subunit 1)
- KCNT2 (potassium sodium-activated channel subfamily T member 2)
- KCNN3 (potassium calcium-activated channel subfamily N member 3)
- CNGA3 (cyclic nucleotide gated channel subunit alpha 3)
- KCNJ4 (potassium inwardly rectifying channel subfamily J member 4)
- KCNH2 (potassium voltage-gated channel subfamily H member 2)
- CATSPER1 (cation channel sperm associated 1)
- RYR1 (ryanodine receptor 1)
- ITPR3 (inositol 1,4,5-trisphosphate receptor type 3)
- CHRNA10 (cholinergic receptor nicotinic alpha 10 subunit)
- TMEM63A (transmembrane protein 63A)
- CHRNA5 (cholinergic receptor nicotinic alpha 5 subunit)
- A0AAA9S9T4
- KCNK18 (potassium two pore domain channel subfamily K member 18)
- CHRNA9 (cholinergic receptor nicotinic alpha 9 subunit)
- CHRNB2 (cholinergic receptor nicotinic beta 2 subunit)
- CHRND (cholinergic receptor nicotinic delta subunit)
- CHRNA4 (cholinergic receptor nicotinic alpha 4 subunit)
- GRIN2A (glutamate ionotropic receptor NMDA type subunit 2A)
- A0AAF6YHR7
- CHRNA2 (cholinergic receptor nicotinic alpha 2 subunit)
- KCNMB2 (potassium calcium-activated channel subfamily M regulatory beta subunit 2)
- KCNJ15 (potassium inwardly rectifying channel subfamily J member 15)
- CHRNG (cholinergic receptor nicotinic gamma subunit)
- ANO10 (anoctamin 10)
- LOC616094 (5-hydroxytryptamine receptor 3E)
- KCNJ8 (potassium inwardly rectifying channel subfamily J member 8)
- KCNJ9 (potassium inwardly rectifying channel subfamily J member 9)
- KCNN1 (potassium calcium-activated channel subfamily N member 1)
- CCDC51 (coiled-coil domain containing 51)
- GRIN2B (glutamate ionotropic receptor NMDA type subunit 2B)
- KCNJ11 (potassium inwardly rectifying channel subfamily J member 11)
- ITGAE (integrin subunit alpha E)
- P2RX7 (purinergic receptor P2X 7)
- P2RX1 (purinergic receptor P2X 1)
- CNGA4 (cyclic nucleotide gated channel subunit alpha 4)
- CHRNA6 (cholinergic receptor nicotinic alpha 6 subunit)
- ASIC4 (acid sensing ion channel subunit family member 4)
- GRIN2D (glutamate ionotropic receptor NMDA type subunit 2D)
- KCNJ13 (potassium inwardly rectifying channel subfamily J member 13)
- ASIC3 (acid sensing ion channel subunit 3)
- CHRNB1 (cholinergic receptor nicotinic beta 1 subunit)
- TRPM2 (transient receptor potential cation channel subfamily M member 2)
- KCNMB3 (potassium calcium-activated channel subfamily M regulatory beta subunit 3)
- KCNN2 (potassium calcium-activated channel subfamily N member 2)
- HTR3A (5-hydroxytryptamine receptor 3A)
- CHRNB3 (cholinergic receptor nicotinic beta 3 subunit)
- CHRNB4 (cholinergic receptor nicotinic beta 4 subunit)
- HCN2 (hyperpolarization activated cyclic nucleotide gated potassium and sodium channel 2)
- PKD2L1 (polycystin 2 like 1, transient receptor potential cation channel)
- KCNJ10 (potassium inwardly rectifying channel subfamily J member 10)
- CHRNA1 (cholinergic receptor nicotinic alpha 1 subunit)
- MCOLN1 (mucolipin TRP cation channel 1)
- ITPR1 (inositol 1,4,5-trisphosphate receptor type 1)
- KCNH3 (potassium voltage-gated channel subfamily H member 3)
